5(S)-hydroxyperoxy-6E,8Z,11Z,14Z-icosatetraenoic acid binding
Macaca mulatta, Gene Ontology annotations

Binding to 5(S)-hydroxyperoxy-6E,8Z,11Z,14Z-icosatetraenoic acid, a straight-chain fatty acid with twenty carbon atoms and four double bonds.

Identifier: GO:0050648
Synonyms: 5(S)-hydroxyperoxy-6E,8Z,11Z,14Z-eicosatetraenoic acid binding
Parent terms: is a long-chain fatty acid binding; is a icosanoid binding; is a fatty acid derivative binding
Aspect: molecular function
Evidence codes: IEA electronic annotation

Genes annotated directly (1):
- OXER1 (oxoeicosanoid receptor 1): enables, IEA
